EN1 (engrailed homeobox 1)
Homo sapiens, ChEA3 tissue library, hematopoietic

Content: genes co-expressed with the factor in samples of this tissue

Co-expressed genes (300):
SYT14P1, RPL23AP60, MIMS3P, DSCR8, RPS20, CTD-2272G21.1, NNMT, SPATC1L, PAGE2, DSCR4, VENTXP5, SNCG, HOXC9, PDLIM4, CCN1, HBZ, SPRR2D, MYL9, PPIC, FXYD1, CFAP95, FNDC4, NDUFA3P4, LOX, CRYAB,
DCN, EVA1A, PPP1R3C, SULF1, HOXC10, RP11-196G11.1, PAGE5, HSPB2-C11orf52, CALD1, CKS1BP6, FMR1NB, VENTXP3, MFGE8, FLG, INHBA, EXTL1, LUM, IGFBP7, PFDN6, SSX2B, PTTG1, SPARC, HSPB1, MFAP5, RPS7,
KRTAP1-5, TMEM247, KRT34, KRTAP1-1, CSAG3, GNG12, BOK, C11orf98, XAGE3, RP11-622O11.5, FOXD1, FST, IRX2-DT, H2BC12L, PRSS23, CSAG1, KCNMA1, TMEM47, DKK3, FSTL1, DYNLRB1, NGF, MEDAG, COPZ2, NDUFA7,
C11orf87, VEGFC, MICOS10-NBL1, CDC42EP5, TNFRSF12A, EFEMP2, CCDC116, TRNP1, TWIST2, TNNI3, C5orf46, PTX3, TMEM54, FGF7, CTD-2535L24.2, CTHRC1, HSPB7, THY1, SLC1A1, GAGE1, STC2, SNX7, SERPINE1, AC006538.4, RGMB,
PARVA, ITGB5, REEP6, RP11-30H9.1, ISLR, CAVIN3, EFEMP1, OLFML3, BDNF, RP11-702C7.1, EXT1, CBARP, TREH, RHOXF2, MAGEB2, RAB23, ADIRF, IGFBP3, IGFBP6, RFLNA, PEA15, ELN, SIX2, FAP, CASKIN1,
LIMS2, ARSJ, FGF14, RP11-114H7.1, HSPB8, HTRA1, CHSY3, SSX1, KDELR2, MAGEA2B, LMOD1, GRIN3B, PIN4, CT55, FIBIN, TPM1, DAMA-236L13.20, LIF, HSPB2, RND3, ADAMTS1, SLC26A10P, CD151, ARHGEF25, IFNWP19,
WNT5B, COL1A1, ACTA2, ADAM12, SERPINE2, SGCD, GPC1, SERPINH1, PPDPFL, KRT16, FOXD3, TRPC4, CA12, CHPF, GLIS2, CDR1, RCN3, NQO1, COL5A2, TIMP1, FN1, SPOCK1, GATA6, DDR2, C11orf96,
ATP5F1AP2, FAM178B, PCDH18, CEMIP, MYO1B, PCSK7, GALNT5, PPDPF, HBE1, C1R, CAP2, CTC-260F20.3, PDGFRB, KLK1, ANXA2, KRT33B, RP11-834C11.12, ARMCX2, TBX18, COL4A1, VEGFA, CRLF1, MXRA8, S100A13, TMEM171,
MRGPRF, NTM, ANTXR1, GPX8, UBE2L5, NDUFS6, LURAP1L, TAGLN, GAS6, PHLDA2, CLIC4, RTL8C, EPAS1, OPCML, CLMP, TPM2, ITGA11, THBS2, PCGF2, AMOTL2, HOXD8, PPP1R14C, LPAR1, MAGEA6, DDTL,
HPCA, ERRFI1, LYPD1, HSPA12A, RP11-468E2.2, PCNPP3, JPH2, VCX, BCL2L12, TNFRSF11B, FLNC, TGFBI, HEPH, HRCT1, CDH11, TOMM7, RGS4, FRMD6, PRRX2, AC007192.4, AP1S1, AC012512.1, DKK1, COL4A2, COL16A1,
ATP5MK, MAG, WNT5A, C8orf48, COL1A2, NRG1, FKBP10, MXRA7, ZCCHC24, CHAC1, SNPH, NAA11, MAGEC1, CTD-2574D22.6, TSLP, RP11-136F16.2, SFRP4, DSTN, RPL23AP24, CKAP4, SDC2, MTND4P17, PLXNA1, PRRX1, POSTN,
AMIGO2, MMP2, ACAN, PLAT, NUAK1, POLR2L, RHOC, CTD-2207O23.10, ADAMTS5, EDIL3, COX7A1, TBX15, TGM2, KISS1, GFY, CAV1, IFITM10, SYDE1, STEAP1B, PITX2, RNASEK-C17orf49, NXPH4, KRTAP2-3, LTBP2, FBN1
